Gene list: EPHA5-AS1
Species: Homo sapiens
Database: Enrichr library lncHUB lncRNA Co-Expression
Set type: genes whose expression correlates most with the named gene across public RNA-seq samples
Resource: https://amp.pharm.mssm.edu/lnchub/

Genes (100):
DIRAS1, SERINC4, KIF5C, C1orf216, SLC30A4, LYSET, KCNN2, ST3GAL3, IGSF11, PLPPR2, TTLL1, TSPAN10, AKT3, SLC6A17, PRKG2, POMGNT1, PLEKHH1, MITF, SYNGR1, GMPR, GPRASP2, MYO5A, FBXO25, TRIM63, CYTH3,
TTC7B, PRKD1, MOAP1, PIGY, MMP17, CPNE4, CDK2, TYR, SLC24A5, GPR143, MLANA, CHRM1, VAT1, NKX3-1, CA14, CLCN7, EXTL2, KLK3, CHCHD6, PMEL, ACSL3, SLC6A15, CHST10, SLC45A2, SOX10,
HOXB13, HABP4, RWDD2A, TRPM1, SGTB, TECPR1, CUX2, TMEM268, ITPKB, CEP295NL, PKNOX2, CSGALNACT1, EPHA5, RGS20, GLMP, ATP6V1B2, PABPC1L2A, CAPN3, STXBP1, ALX1, RFPL2, MGAT5B, CABLES1, TDRD6, LZTS1,
PSEN2, ZNF615, PAX3, KCNAB2, ASTN2, NSG1, SLC35B4, SEC22C, PABPC1L2B, HPS4, FMN1, PIP4P2, TMEM121B, SNCA, GPR137B, SNRPN, RAB3B, ANXA5, PIGH, ATP6V0A1, TBC1D16, ACP3, C10orf90, SNURF, MYEF2
